G0 to G1 transition
Canis lupus familiaris, Gene Ontology annotations

The mitotic cell cycle phase transition whose occurrence commits the cell from the G0 quiescent state to the G1 phase. Under certain conditions, cells exit the cell cycle during G1 and remain in the G0 state as nongrowing, non-dividing (quiescent) cells. Appropriate stimulation of such cells induces them to return to G1 and resume growth and division. The G0 to G1 transition is accompanied by many changes in the program of gene expression.

Identifier: GO:0045023
Parent terms: is a cell cycle process
Aspect: biological process
Evidence codes: IEA electronic annotation

Genes annotated directly (1):
- CDK3 (cyclin dependent kinase 3): involved in, IEA
